# Familial visceral myopathy

Organism: Homo sapiens
Source: Orphanet rare diseases and associated genes

Familial visceral myopathy is a rare hereditary myopathic degeneration of both gastrointestinal and urinary tracts that may cause chronic intestinal pseudo-obstruction. It usually presents after the first decade of life with megaduodenum, megacystis and symptoms such as abdominal distension and/or pain, vomiting, constipation, diarrhea, dysphagia, and/or urinary tract infections.

Associated genes (1):
- ACTG2 (actin gamma 2, smooth muscle): disease-causing germline mutation(s), PMID:22960657

Identifier: ORPHA:2604
Parent terms: is a Rare disease involving intestinal motility
